Phenotype: Hyposerinemia
Species: Homo sapiens
Database: Human Phenotype Ontology gene annotations
Description: The concentration of serine in the blood circulation is below the lower limit of normal.
Identifier: HP:0012279
Synonyms: Decreased serine concentration; Decreased serine level; Decreased serine level in blood; Low blood serine levels; Reduced serine concentration; Reduced serine level
Parent terms: is a Abnormal circulating serine concentration

Genes with this phenotype in their diseases (3):
- PSPH (phosphoserine phosphatase): 3-phosphoserine phosphatase deficiency, infantile/juvenile form (ORPHA:79350, frequent); PSPH deficiency (OMIM:614023, 1/1)
- PSAT1 (phosphoserine aminotransferase 1): Phosphoserine aminotransferase deficiency, infantile/juvenile form (ORPHA:284417, very frequent); PSAT deficiency (OMIM:610992, 2/2)
- PHGDH (phosphoglycerate dehydrogenase): 3-phosphoglycerate dehydrogenase deficiency, infantile/juvenile form (ORPHA:79351, very frequent)
